FGF3
Homo sapiens, Enrichr library BioPlex 2017

Set type: proteins that physically interact with the named protein or belong to its complex
Resource: http://bioplex.hms.harvard.edu/

Genes (52):
ANKHD1, ANKHD1-EIF4EBP3, ANKRD17, CDKN2AIP, CEBPZ, CENPU, DDX18, DDX21, DDX51, DDX52, DDX54, DHX30, DHX36, DHX57, DNAJB9, DNTTIP2, DUSP11, GNL2, GTPBP10, GTPBP4, H2AX, MPHOSPH10, MYBBP1A, NOC2L, NOL10,
NOL8, NSA2, NUCB1, PATZ1, PDCD11, PWP2, RBM19, RFC1, RPL26L1, RRP12, RSL24D1, SLX9, TMED1, TMED10, TMED4, TMED9, TSPYL2, URB1, URB2, UTP3, WDR36, XRN1, YTHDC2, ZNF100, ZNF574,
ZNF593, ZNF689
